# Curli iModulon

Organism: Escherichia coli K-12 MG1655
Source: iModulonDB, dataset modulome
Method: independent component analysis of an RNA expression compendium
Expression variance explained: 0.29%

Member genes:
- csgG (b1037): curli secretion channel [Cell wall/membrane/envelope biogenesis]
- csgF (b1038): curli assembly component [Function unknown]
- csgE (b1039): curli transport specificity factor [Function unknown]
- csgD (b1040): DNA-binding transcriptional dual regulator CsgD [Transcription]
- csgB (b1041): curlin, minor subunit [Function unknown]
- csgA (b1042): curlin, major subunit [Function unknown]
- yjbT (b4620): PF17089 family protein YjbT [Function unknown]

Regulator: RpoS+FliZ+CpxR+CsgD+BtsR
Function: Curli secretion and assembly
Category: Extracellular Structures
Overlap with the known regulon: precision 86%, recall 86%
